GO term: nucleotide-excision repair factor 3 complex
Species: Rattus norvegicus
Database: Gene Ontology annotations
Description: One of several protein complexes involved in nucleotide-excision repair; possesses endodeoxynuclease and DNA helicase activities. In S. cerevisiae, it is composed of Rad2p and the core TFIIH-Ssl2p complex (core TFIIH is composed of Rad3p, Tfb1p, Tfb2p, Ssl1p, Tfb4p and Tfb5p. Note that Ssl2p is also called Rad25p).
Identifier: GO:0000112
Synonyms: NEF3 complex
Parent terms: is a nucleotide-excision repair complex
Aspect: cellular component
Evidence codes: IBA biological aspect of ancestor

Genes annotated directly (2):
- Bivm (basic, immunoglobulin-like variable motif containing): part of, IBA
- Ercc3 (ERCC excision repair 3, TFIIH core complex helicase subunit): part of, IBA
